positive regulation of pentose-phosphate shunt
Homo sapiens, Gene Ontology annotations

Any process that activates or increases the frequency, rate or extent of pentose-phosphate shunt.

Identifier: GO:1905857
Parent terms: is a regulation of pentose-phosphate shunt; is a positive regulation of purine nucleotide metabolic process
Regulates: positively regulates pentose-phosphate shunt
Aspect: biological process
Evidence codes: IEA electronic annotation; NAS non-traceable author statement

Genes annotated directly (4):
- TIGAR (TP53 induced glycolysis regulatory phosphatase): involved in, IEA
- RPTOR (regulatory associated protein of MTOR complex 1): involved in, NAS PMID:20670887
- MLST8 (MTOR associated protein MLST8): involved in, NAS PMID:20670887
- MTOR (mechanistic target of rapamycin kinase): involved in, NAS PMID:20670887

Complexes and other annotated entities (1):
- mTORC1 complex: involved in, NAS PMID:20670887
